cell differentiation
Homo sapiens, Gene Ontology annotations

The cellular developmental process in which a relatively unspecialized cell, e.g. embryonic or regenerative cell, acquires specialized structural and/or functional features that characterize a specific cell. Differentiation includes the processes involved in commitment of a cell to a specific fate and its subsequent development to the mature state.

Identifier: GO:0030154
Parent terms: is a cellular developmental process
Child terms with annotated genes: vasculogenesis (46); osteoblast differentiation (112); inner cell mass cell differentiation (3); trophectodermal cell differentiation (6); chondrocyte differentiation (49); hematopoietic progenitor cell differentiation (32); leukocyte differentiation (324); oocyte differentiation (41); glial cell differentiation (129); ectodermal cell differentiation (4); neuroblast differentiation (3); cell differentiation in spinal cord (18); cell differentiation in hindbrain (14); hypothalamus cell differentiation (8); neurogenesis (1067); myeloid cell differentiation (224); neuron differentiation (860); epithelial cell differentiation (439); Leydig cell differentiation (2); cardiocyte differentiation (98); skeletal muscle cell differentiation (14); endodermal cell differentiation (39); tendon cell differentiation (2); myofibroblast differentiation (3); muscle cell differentiation (205); cell fate commitment (164); fat cell differentiation (82); myoblast differentiation (28); mesodermal cell differentiation (18); cell development (1700); spermatid differentiation (203); mesenchymal cell differentiation (125); stem cell differentiation (113); pigment cell differentiation (25); somatotropin secreting cell differentiation (1); prolactin secreting cell differentiation (1); corticotropin hormone secreting cell differentiation (1); transdifferentiation (7); lung cell differentiation (5); chondroblast differentiation (3); cell differentiation involved in embryonic placenta development (8); chorionic trophoblast cell differentiation (3); cell differentiation involved in kidney development (36); renal filtration cell differentiation (16); G1 to G0 transition involved in cell differentiation (4); foam cell differentiation (7); pericyte cell differentiation (7)
Aspect: biological process
Further genes annotated only to more specific terms: 2419
Evidence codes: IBA biological aspect of ancestor; IC inferred by curator; IDA direct assay; IEA electronic annotation; IEP expression pattern; IMP mutant phenotype; ISS sequence or structural similarity; NAS non-traceable author statement; TAS traceable author statement

Genes annotated directly (50):
- DDX41 (DEAD-box helicase 41): involved in, IMP PMID:25920683
- UHRF2 (ubiquitin like with PHD and ring finger domains 2): involved in, IEP PMID:12176013
- NKX2-5 (NK2 homeobox 5): involved in, IBA; ISS PMID:8900537
- SOHLH2 (spermatogenesis and oogenesis specific basic helix-loop-helix 2): involved in, ISS; IBA
- FOXL2 (forkhead box L2): involved in, NAS PMID:12471206; IBA
- KRT6A (keratin 6A): involved in, NAS PMID:7543104
- MDK (midkine): involved in, NAS PMID:1639750
- CRIPTO (cripto, EGF-CFC family member): involved in, TAS PMID:11857442
- CAV3 (caveolin 3): involved in, ISS; IBA; IEA
- YY1AP1 (YY1 associated protein 1): involved in, IMP PMID:27939641
- SMAD5 (SMAD family member 5): involved in, IDA PMID:25711193; IBA
- PTPN6 (protein tyrosine phosphatase non-receptor type 6): involved in, IDA PMID:11266449; IBA
- DLL1 (delta like canonical Notch ligand 1): involved in, TAS PMID:11912004; IEA
- UBE2V1 (ubiquitin conjugating enzyme E2 V1): involved in, NAS PMID:9418904
- NKX2-6 (NK2 homeobox 6): involved in, ISS; IBA
- FRK (fyn related Src family tyrosine kinase): involved in, IBA; IEA
- AKT1 (AKT serine/threonine kinase 1): involved in, TAS PMID:21432781
- NANOG (Nanog homeobox): involved in, IEP PMID:16501172; IBA
- SOX15 (SRY-box transcription factor 15): involved in, ISS (occurs in trophoblast cell) PMID:16759287
- NOTCH4 (notch receptor 4): involved in, NAS PMID:11823422; IEA
- MAL (mal, T cell differentiation protein (MAL blood group)): involved in, TAS PMID:10739088
- BMPR2 (bone morphogenetic protein receptor type 2): involved in, IDA PMID:22684006
- BMP8A (bone morphogenetic protein 8a): involved in, IDA PMID:28465413
- HSPG2 (heparan sulfate proteoglycan 2): involved in, TAS PMID:21126803; IEA
- INHBB (inhibin subunit beta B): involved in, NAS PMID:10320815
- EID1 (EP300 interacting inhibitor of differentiation 1): involved in, IDA PMID:11073989
- FGF22 (fibroblast growth factor 22): involved in, NAS PMID:11342227
- CEMP1 (cementum protein 1): involved in, IMP PMID:21465469
- MAP3K20 (mitogen-activated protein kinase kinase kinase 20): involved in, NAS PMID:11836244
- CLIC4 (CLIC family member 4): involved in, TAS PMID:12163372
- STAT3 (signal transducer and activator of transcription 3): involved in, IDA PMID:28781374
- ACVR1C (activin A receptor type 1C): involved in, IDA PMID:15531507
- ANXA13 (annexin A13): involved in, NAS PMID:1530946
- NDRG4 (NDRG family member 4): involved in, NAS PMID:11352569; NAS PMID:11978393
- JAG2 (jagged canonical Notch ligand 2): involved in, IDA PMID:11700865
- INHBA (inhibin subunit beta A): involved in, TAS PMID:12456957
- INHA (inhibin subunit alpha): involved in, TAS PMID:12456957
- UGCG (UDP-glucose ceramide glucosyltransferase): involved in, ISS; IEA
- ETV6 (ETS variant transcription factor 6): involved in, IBA; IEA
- OSR1 (odd-skipped related transcription factor 1): involved in, ISS; IEA
- HHEX (hematopoietically expressed homeobox): involved in, IC PMID:10871399; IBA
- NDRG3 (NDRG family member 3): involved in, NAS PMID:11406283
- GLRX2 (glutaredoxin 2): involved in, NAS PMID:11297543
- SMURF1 (SMAD specific E3 ubiquitin protein ligase 1): involved in, IDA PMID:10458166; IEA
- SRRM4 (serine/arginine repetitive matrix 4): involved in, ISS; IEA
- MEF2C (myocyte enhancer factor 2C): involved in, IBA; IEA
- ACER1 (alkaline ceramidase 1): involved in, IMP PMID:17713573
- ZNF808 (zinc finger protein 808): involved in, IDA PMID:37973953
- CAND1 (cullin associated and neddylation dissociated 1): involved in, IDA PMID:10581176
- CSRP2 (cysteine and glycine rich protein 2): involved in, NAS PMID:8626582

Genes annotated directly: involved in, IBA (165):
ACVR1, ACVRL1, BLK, BMPR1A, BMPR1B, BSX, CAV1, CAV2, CDX1, CDX2, CDX4, CHRDL1, CHRDL2, DDX3X, DDX3Y, DDX4, DLX1, DLX2, DLX4, DLX5, DLX6, EHF, ELF1, ELF2, ELF3,
ELF4, ELF5, ELK1, ELK3, ELK4, ERF, ERFL, ERG, ETS1, ETS2, ETV1, ETV2, ETV3, ETV3L, ETV4, ETV5, ETV7, EYA1, EYA2, EYA3, EYA4, FEV, FGR, FLI1, FOXA1,
FOXA2, FOXA3, FOXB1, FOXB2, FOXC1, FOXC2, FOXD1, FOXD2, FOXD3, FOXD4, FOXD4L1, FOXD4L3, FOXD4L4, FOXD4L5, FOXD4L6, FOXE1, FOXE3, FOXI1, FOXI2, FOXI3, FOXL1, FOXL3, FOXQ1, FOXS1, FST,
FSTL1, FSTL3, FSTL4, FSTL5, FYN, GABPA, GGNBP2, GSK3A, GSK3B, HCK, HNF4A, HNF4G, ILK, JAK1, JAK3, MEF2A, MEF2B, MEF2D, MXRA8, NANOGP1, NANOGP8, NHS, NHSL1, NHSL2, NHSL3,
NKX1-1, NKX1-2, NKX2-1, NKX2-2, NKX2-3, NKX2-4, NKX2-8, NKX3-1, NKX3-2, NKX6-1, NKX6-2, NKX6-3, NODAL, NR1D1, NR1D2, NR1H2, NR1H3, NR1H4, NR1I2, NR1I3, NR2C1, NR2C2, NR2E1, NR2F1, NR2F2,
NR2F6, NRG1, PPARA, PPARD, PPARG, PTK6, RARA, RARB, RARG, RB1, RBL1, RBL2, RXRA, RXRB, RXRG, SMAD1, SMAD2, SMAD3, SMAD4, SMAD6, SMAD7, SMAD9, SOX7, SPDEF, SPI1,
SPIB, SPIC, SPINK5, SRC, SRMS, SRY, TGFB1, THRA, THRB, TMEFF2, TYK2, VDR, VENTX, YES1, ZFPM2

Genes annotated directly: involved in, IEA (67):
ADGRB3, AFDN, APAF1, CASP8, CCHCR1, CD63, CD9, CDHR2, COL6A1, CREB1, CUL3, DCHS2, DLG5, DLK1, DLL4, DMD, DUSP6, F11R, FGF10, GAS6, GATA1, GATA2, GATA3, GATA4, GATA5,
GATA6, HEMGN, HOPX, IFRD1, IL31RA, IL6, INSM1, INSM2, ISL1, ITGA3, ITGA8, ITGB8, LAMB3, LEF1, LIF, MYH9, NF2, NOTCH1, NOTCH2, NOTCH3, OTUD5, PAX2, PAX5, PAX8, PDX1,
PMP22, POU2F3, PPDPF, PPDPFL, PTK2, RACGAP1, SALL3, SEMA4G, SLC9A1, SPP1, STRAP, TDRD5, TGFBR2, VTN, WNT11, WNT7A, WNT7B

Genes annotated directly: involved in, ISS (5):
- JAK2 (Janus kinase 2)
- OSR2 (odd-skipped related transciption factor 2)
- ROS1 (ROS proto-oncogene 1, receptor tyrosine kinase)
- SCX (scleraxis bHLH transcription factor)
- SOHLH1 (spermatogenesis and oogenesis specific basic helix-loop-helix 1)
